Compound: PD 404182
Species: Homo sapiens
Database: Probes & Drugs

Targets (28):
- ALDH1A1 (aldehyde dehydrogenase 1 family member A1): biochemical pActivity 5.0
- ALOX12 (arachidonate 12-lipoxygenase, 12S type): biochemical pActivity 4.8
- ALOX15 (arachidonate 15-lipoxygenase): biochemical pActivity 7.0
- CHRM1 (cholinergic receptor muscarinic 1): biochemical pActivity 7.45
- CYP2C19 (cytochrome P450 family 2 subfamily C member 19): biochemical pActivity 5.2
- CYP2C9 (cytochrome P450 family 2 subfamily C member 9): biochemical pActivity 6.1
- CYP3A4 (cytochrome P450 family 3 subfamily A member 4): biochemical pActivity 4.6
- DDAH1 (dimethylarginine dimethylaminohydrolase 1): biochemical pActivity 5.06
- FTO (FTO alpha-ketoglutarate dependent dioxygenase): biochemical pActivity 5.66
- HDAC1 (histone deacetylase 1): biochemical pActivity 5.4
- HDAC2 (histone deacetylase 2): biochemical pActivity 4.5
- HDAC4 (histone deacetylase 4): biochemical pActivity 5.05
- HDAC5 (histone deacetylase 5): biochemical pActivity 6.96
- HDAC6 (histone deacetylase 6): biochemical pActivity 5.16
- HDAC7 (histone deacetylase 7): biochemical pActivity 6.66
- HDAC8 (histone deacetylase 8): biochemical pActivity 7.96
- HDAH: inhibitor; covalent
- HPGD (15-hydroxyprostaglandin dehydrogenase): biochemical pActivity 5.65
- HSD17B10 (hydroxysteroid 17-beta dehydrogenase 10): biochemical pActivity 5.95
- KDM4E (lysine demethylase 4E): biochemical pActivity 4.6
- LEF: biochemical pActivity 7.6
- MAPT (microtubule associated protein tau): biochemical pActivity 5.0
- NFKB1 (nuclear factor kappa B subunit 1): biochemical pActivity 5.7
- PHKA2 (phosphorylase kinase regulatory subunit alpha 2): biochemical pActivity 5.0
- PKM (pyruvate kinase M1/2): biochemical pActivity 5.1
- PMP22 (peripheral myelin protein 22): biochemical pActivity 4.07
- THPO (thrombopoietin): biochemical pActivity 4.8
- TP53 (tumor protein p53): biochemical pActivity 5.0
